DGIdb Drug Targets 2026
Organism: Homo sapiens
Source: Harmonizome
Sets of proteins targeted by drugs by data aggregation

## TETRABUTYLAMMONIUM BROMIDE
Genes: AR

## TEGAFUR-URACIL
Genes: DPYD, AFP, FGF2

## PALMITOYL-CARNITINE
Genes: RGS4, DRD1, USP1, EHMT2

## AL-78898A
Genes: C3

## TRIS(2,3-DIBROMOPROPYL)PHOSPHATE
Genes: ESR1, NFE2L2, AR

## PROCARBAZINE HYDROCHLORIDE
Genes: GFAP, BAX, CSF2, TNF

## CYPROTERONE ACETATE
A chlorinated steroid that has formula C24H29ClO4. (Chemical Entities of Biological Interest Ontology, CHEBI_50743)
Genes: PAEP, ADRA1D, PGR, NR3C1, AR, NFE2L2

## AZD-0424
Genes: SRC, ABL1

## MRE 2029F20
Genes: ADORA2B, ADORA1, ADORA3, ADORA2A

## HYDROCORTISONE VALERATE
Genes: NR3C1, NFE2L2, AR

## I-BET282
Genes: BRD4

## MK-8353
Genes: EPHB2, MAPK3, NRAS, MAPK1, BRAF

## THUNBERGINOL A
Genes: RACGAP1, POLH, GMNN

## Z-VDVAD-FMK
Genes: CASP2

## CARBOPLATINE
Genes: KAT2A, APEX1, POLK, VDR

## AG+
Genes: AQP1

## EUPALININ A
Genes: AKT1

## FLORBETAPIR F-18
Genes: APP

## BROMOXYNIL
Genes: RXRA, PPARA, NFE2L2, AR

## 1-NITROPYRENE
A nitroarene that is pyrene substituted at the 1-position by a nitro group. A by-product of combustion, it is the predominant nitrated polycyclic aromatic hydrocarbon emitted in a diesel engine. (Chemical Entities of Biological Interest Ontology, CHEBI_34107)
Genes: NFE2L2

## SULISOBENZONE
Genes: ALDH1A1, AR

## RWJ-351647
Genes: AVPR2, AVPR1A

## BUFOGENIN
A steroid lactone that has formula C24H32O4. (Chemical Entities of Biological Interest Ontology, CHEBI_31319)
Genes: SMAD3, GMNN, NFE2L2, AR

## LEMILDIPINE
Genes: AR

## LULICONAZOLE
Genes: AR

## FENCHLORAZOL-ETHYL
Genes: AR

## BUPRENORPHINE HYDROCHLORIDE
Genes: OPRK1, OPRM1, AR

## THIOCYCLAM HYDROGEN OXALATE
Genes: NFE2L2

## TERAZOSIN HYDROCHLORIDE
Genes: ADRA1B, ADRA1D, ADRA1A

## DF2593A
Genes: C5AR1

